# CDC42SE1

Organism: Homo sapiens
Source: miEAA, NPInter mature

microRNAs (75):
hsa-miR-106a-3p, hsa-miR-106b-3p, hsa-miR-1229-3p, hsa-miR-125a-3p, hsa-miR-125b-1-3p, hsa-miR-125b-5p, hsa-miR-1285-3p, hsa-miR-1303, hsa-miR-1305, hsa-miR-136-3p, hsa-miR-154-3p, hsa-miR-17-3p, hsa-miR-18a-3p, hsa-miR-200b-3p, hsa-miR-200c-3p, hsa-miR-203a-3p, hsa-miR-20a-3p, hsa-miR-20b-3p, hsa-miR-218-1-3p, hsa-miR-221-3p, hsa-miR-224-5p, hsa-miR-27b-3p, hsa-miR-28-3p, hsa-miR-299-3p, hsa-miR-29a-3p,
hsa-miR-29b-2-5p, hsa-miR-29c-3p, hsa-miR-3065-3p, hsa-miR-31-3p, hsa-miR-31-5p, hsa-miR-3117-3p, hsa-miR-3118, hsa-miR-3121-3p, hsa-miR-3139, hsa-miR-3152-3p, hsa-miR-3157-5p, hsa-miR-3202, hsa-miR-331-3p, hsa-miR-33a-3p, hsa-miR-33b-3p, hsa-miR-371a-3p, hsa-miR-378a-3p, hsa-miR-378b, hsa-miR-378c, hsa-miR-422a, hsa-miR-4251, hsa-miR-4282, hsa-miR-429, hsa-miR-4297, hsa-miR-4308,
hsa-miR-4319, hsa-miR-4324, hsa-miR-497-3p, hsa-miR-499a-3p, hsa-miR-514b-3p, hsa-miR-515-3p, hsa-miR-519d-3p, hsa-miR-519e-3p, hsa-miR-520f-3p, hsa-miR-526b-3p, hsa-miR-545-3p, hsa-miR-548c-3p, hsa-miR-580-3p, hsa-miR-610, hsa-miR-627-5p, hsa-miR-632, hsa-miR-6504-3p, hsa-miR-660-5p, hsa-miR-670-3p, hsa-miR-670-5p, hsa-miR-708-3p, hsa-miR-7153-5p, hsa-miR-93-3p, hsa-miR-940, hsa-miR-98-5p
